G protein-coupled receptor kinase activity
Macaca mulatta, Gene Ontology annotations

Catalysis of the reaction: ATP + G protein-coupled receptor = ADP + G protein-coupled receptor phosphate.

Identifier: GO:0004703
Synonyms: G protein coupled receptor phosphorylating protein kinase activity; G-protein-coupled receptor phosphorylating protein kinase activity; GPCR phosphorylating protein kinase activity
Parent terms: is a protein serine/threonine kinase activity
Child terms with annotated genes: rhodopsin kinase activity (2)
Aspect: molecular function
Evidence codes: IBA biological aspect of ancestor; IEA electronic annotation

Genes annotated directly (2):
- GRK2 (G protein-coupled receptor kinase 2): enables, IEA; IBA
- GRK6 (G protein-coupled receptor kinase 6): enables, IBA; IEA

Genes annotated directly: enables, IEA (5):
GRK1 GRK5 HTT GRK3 GRK7
